# decreased protein sumoylation during vegetative growth

Organism: Schizosaccharomyces pombe
Source: PomBase single-locus phenotype annotations

A cellular process phenotype observed in the vegetative growth phase of the life cycle in which the occurrence of sumoylation of one or more specific proteins, or of specific protein sites, is decreased.

Genes whose perturbation gives this phenotype (4):
- hus5 (small ubiquitin-like modifier-conjugating enzyme Hus5): hus5.62 (amino_acid_mutation, Not assayed or wild type, Western blot assay) PMID:12597774
- pli1 (SUMO E3 ligase Pli1): pli1-C321S-H323A-C326S (amino_acid_mutation, Not assayed or wild type, Western blot assay) PMID:39786922; pli1delta (deletion, Western blot assay) PMID:28552615; pli1-C321S (amino_acid_mutation, Not assayed or wild type, Enzyme assay data) PMID:15359282
- rad31 (E1 ubiquitin-activating protein Rad31): rad31delta (deletion, Western blot assay) PMID:11600706
- rrp2 (DNA translocase/ SUMO-targeted ubiquitin ligase E3): rrp2delta (deletion, Western blot assay) PMID:28552615

Identifier: FYPO:0002778
Synonyms: decreased protein sumolation during vegetative growth; reduced protein sumoylation during vegetative growth
Parent terms: is a abnormal protein sumoylation during vegetative growth
